# positive regulation of myofibroblast differentiation (GO:1904762)

Organism: Mus musculus
Source: miEAA, GO Annotations indirect mature

microRNAs (1):
mmu-miR-7a-5p
